Organism: Homo sapiens
Source: Enrichr library Cancer Cell Line Encyclopedia
Set type: genes highly expressed in a cancer cell line relative to other lines
Resource: https://portals.broadinstitute.org/ccle/home

Genes (84):
ABCC9, ADAMTSL1, ADARB1, ADGRG7, ALDH1A2, ALKAL2, AOX1, ARSI, BDNF-AS, CCBE1, CDH10, CDH4, CHRDL1, CNKSR2, CSMD3, DAW1, DLG1, EDA2R, EGFLAM, EPG5, ESM1, FGF5, FNDC4, FOLR3, GABBR2,
GABRA5, GCKR, GDF5, GPR176, GPRC5B, IL33, IRX1, KCNAB1, KCNJ5-AS1, KCNS1, KIRREL3, KRT33B, KRT34, KRTAP1-5, KRTAP4-9, LAMTOR1, LOC100126784, LOC100505547, LOC100506502, LOC100506870, LOC157381, MAP3K7CL, MAP6, MAPK8IP1, MGARP,
MIEF2, MRGPRF, MTSS1, NAALADL1, NALCN, NFASC, NKX2-3, NPPB, NTF3, OPCML, OXTR, PDE2A, PICSAR, PLD5, PPP4R4, PSG4, PSG5, PTPRB, RAI2, RARB, SACK1A, SERPING1, SIRPB1, SYT9, TMPRSS15,
TOMM34, VSTM1, WNK4, XG, XGY2, ZFPM2, ZHX3, ZIM2, ZNF334

Gene set: NCIH2052 PLEURA
